NONHSAG050701
Homo sapiens, miEAA, NPInter mature

microRNAs (2):
- hsa-miR-224-5p
- hsa-miR-433-3p
